Organism: Homo sapiens
Source: Harmonizome dataset Pathway Commons Protein-Protein Interactions
Set type: interacting protein
Association: protein-protein associations from low-throughput or high-throughput protein-protein interaction data
Measurement: association by data aggregation

Genes (40):
KPNA3, SIRT7, SMARCA4, AGL, XRCC6, SSH1, H2BC7, H2BC3, ADNP2, BARD1, H2AC4, H3-4, H2AC7, EIF5B, KPNA4, CHD3, H2AZ2, CHD4, CHAF1A, CHAMP1, SAT1, CBX3, ACP2, ADNP, NINL,
FAT1, CHAF1B, CBX5, ZBED4, DTNA, TUT4, NLN, H4C6, TRIM28, POGZ, PRKACA, CBX1, C2orf69, FMN1, INTS1

Set: CCDC148
coiled-coil domain containing 148.  (NCBI Entrez Gene Database, 130940)
Link: http://www.ncbi.nlm.nih.gov/gene/130940
